HOXC9 (homeobox C9)
Homo sapiens, ChEA3 tissue library, ovary

Content: genes co-expressed with the factor in samples of this tissue

Co-expressed genes (300):
TUBB8, HNRNPA1P61, RPS3AP34, HNRNPA3P3, ARPC3P1, RP11-118D22.3, GS1-383H3.6, RP4-673D20.6, RP11-553L6.3, AP003385.2, PUDPP3, CHCHD3P2, RPL5P16, MARK2P17, ACTRT2, CTC-534B23.1, TSEN15P2, PRG2, RSU1P3, HMGB3P26, SEPTIN7P3, TNFRSF17, SPDYE18, MRPL58, SOCS5P5,
AC133551.1, RPL23AP91, RPS15AP18, MTCO1P14, RP11-568G20.2, AK4P6, HMGB3P6, NDUFB4P9, C1QBPP1, TP53TG3F, RP11-707M1.7, GU182343.1, TUBA5P, RP11-791G16.4, HSPD1P10, MTND1P16, AIRE, TRBV12-2, SMIM35, RP11-218E15.1, CFAP144P1, KRT17P7, SETP10, OR56A1, RP11-383F6.1,
AC073052.1, IQCC, SIX3, RP11-54F2.1, SHLD2P3, CTSE, FRG1DP, PVALB, ZNF402P, PRKY, RPS18P13, OR2A14, VEGFD, NPM1P39, KRT18P12, CDC42P5, POU5F1B, SNRPEP9, RP11-95M15.2, RP11-263K4.1, RPS27P20, BCL6B, CIMIP5, H1-9P, RP11-461G12.2,
RPS3AP40, EFCAB7, RP11-570G20.1, TPM4P1, TTC3P1, RP11-236F9.2, RP11-1H8.6, RP11-407P15.1, RPL17P33, OR5BJ1P, MTCO1P15, RP1-27O5.3, CYTIP, RPL9P30, AKR1C5P, ZSWIM3, AIMP1P1, CH17-385C13.2, RP4-592A1.2, TVP23CP1, ASTL, SYDE2, RTL1, TCEAL6, RP6-22P16.1,
RANP8, RP3-469D22.1, AC009022.1, BRDT, RPL7P21, RP11-557J10.3, PRDX3P1, AMER2, AADACL4, FRMPD4, PCDHB7, RP11-129H15.4, NIP7P3, AC009506.2, TPT1P2, KRT8P48, MRPS18AP1, AP1AR, ANGPT4, RP11-172F4.2, CAPS2, CLEC19A, AC009950.1, TRPC5, IDH3A,
DNAL4, RAC1P3, AC073055.2, TFAP2D, RP11-318G8.2, CYP4V2, RCC2P4, CTC-487M23.8, HLA-DRB7, TUBBP1, RP11-149F8.3, RP11-409K20.7, AL592183.1, AC124312.1, SLC46A2, H3P16, NDNF, GUSBP3, AC130360.7, KMO, ZFP64, SMCO2, RP11-619A10.1, PCDHGB8P, AP000619.5,
RP11-644F5.15, FLT3LG, DCAF4L1, RP11-210N13.1, ATAD5, TSPYL6, AC025750.5, RP11-181D18.4, DHX29, SEMA3F, CTC-539A10.7, GOLGA8O, RP11-350J20.9, KCNA7, RP11-345I18.4, RP11-40B20.1, RPS3AP35, GABARAPL3, OR7E28P, HOXB5, SYF2, ST13P15, TAF1L, MRPL37P1, TDRD6,
SCO1, ABTB3, CH17-264B6.3, DIPK1B, CAB39P1, CFAP73, CCDC159, CH17-60O17.11, IGHVII-44-2D, RP11-10K17.3, RP11-58A17.2, YPEL1, SACK1C, AP000705.8, PM20D1, SCYL3, ADAM20P2, RPL31P11, PAX2, UBXN1, SAMTOR, CH17-140K24.5, RP11-295P9.2, DASS-23B5.1, SMG9,
MMACHC, RP4-800G7.2, RP11-467J12.2, RP11-576C12.1, RARG, FAM161A, CDK12, RP5-1099C19.2, PRELID1P3, KCNE2, ENDOU, RP11-446E9.1, BORCS7, CCDC192, RP11-468H14.1, RP11-133N21.7, C1orf115, CLEC4C, CNNM2, ZNF510, ITGAD, ARB2A, IGKV1OR9-2, HIPK1, FGF11,
RP11-382B18.3, ASB14, NOCT, RP11-417L14.1, MTCO1P1, TSPEAR, GARIN1A, BCAN, PFKFB2, RP11-310N16.1, NT5M, BORCS5, CTPS2, AC008074.5, ZNF277, CENPB, IGFL4, KRT8P49, RP11-506H20.2, KIAA1586, RP11-696L21.2, RP11-848G14.5, OPALIN, RP11-475E11.2, RP11-119F7.3,
HNRNPKP5, KLF16, ZNF471, OR5P4P, NPM1P11, ZNF782, GRIPAP1, CLEC4A, C3orf62, NCAM2, SGK1, WWOX, CTD-2235C13.1, RP11-275F13.3, SEC23IP, TUBB8P7, KCNMB1, SVOPL, ATIC, RP11-15J10.8, DRD5, ANKRD62P1, RP11-15B24.5, REDIC1, PDCD7,
OR1L3, AC006486.9, SWSAP1, RP11-577H5.1, KLRG1, RP11-624J6.2, TLCD3B, SV2C, HOXB9, CLEC1A, TRMT10B, KARS1P3, C9orf72, ATE1OSP, DDX43P1, BX004987.1, PURA, CYP3A43, PTMAP2, RP11-467H10.1, RP13-1056D16.2, ARMC9, PATZ1, PRDM5, HGF
